Disease: Glycogen storage disease due to glucose-6-phosphatase deficiency type Ia
Species: Homo sapiens
Database: Orphanet rare diseases and associated genes
Identifier: ORPHA:79258
Parent terms: is a Glycogen storage disease due to glucose-6-phosphatase deficiency

Associated genes (1):
- G6PC1 (glucose-6-phosphatase catalytic subunit 1): disease-causing germline mutation(s)
